# folic acid biosynthetic process

Organism: Escherichia coli K-12
Source: Gene Ontology annotations
Aspect: biological process
Evidence codes: EXP inferred from experiment; IBA biological aspect of ancestor; IDA direct assay; IEA electronic annotation; IMP mutant phenotype

The chemical reactions and pathways resulting in the formation of folic acid, pteroylglutamic acid.

Genes annotated directly (8):
- folA (dihydrofolate reductase): acts upstream of or within, EXP PMID:2838456
- folC (bifunctional folylpolyglutamate synthetase/dihydrofolate synthetase): acts upstream of or within, EXP PMID:1939056
- folM (dihydromonapterin reductase): acts upstream of or within, EXP PMID:14617668
- folP (dihydropteroate synthase): acts upstream of or within, IMP PMID:1522070
- nudB (dihydroneopterin triphosphate diphosphatase): involved in, IMP PMID:17698004; IEA; IBA
- pabA (aminodeoxychorismate synthase subunit 2): involved in, IDA PMID:8679677
- pabB (aminodeoxychorismate synthase subunit 1): involved in, IDA PMID:8679677
- pabC (aminodeoxychorismate lyase): involved in, IEA

Complexes and other annotated entities (1):
- Aminodeoxychorismate synthase complex: involved in, IDA PMID:8679677

Identifier: GO:0046656
Synonyms: folate biosynthesis; folate biosynthetic process; folic acid anabolism; folic acid biosynthesis; folic acid formation; folic acid synthesis
Parent terms: is a folic acid-containing compound biosynthetic process; is a water-soluble vitamin biosynthetic process; is a dicarboxylic acid biosynthetic process; is a folic acid metabolic process
